Organism: Homo sapiens
Source: Rat Genome Database disease ontology annotations
Evidence codes: ISO sequence orthology

Genes annotated directly (2):
- IFNG (interferon gamma): ISO PMID:17606507
- TNF (tumor necrosis factor): ISO PMID:17606507

Disease: relapsing polychondritis
A chondromalacia that is characterized by recurrent inflammation of cartilage and other tissues throughout the body.
Identifier: DOID:2556
Synonyms: chondromalacia, systemic; chronic atrophic polychondritis; relapsing polychondritides
Parent terms: is a autoimmune disease of musculoskeletal system; is a chondromalacia; is a primary immunodeficiency disease
